# CAMK4 (calcium/calmodulin dependent protein kinase IV)

Organism: Homo sapiens
Source: KEA3, PhosphoNetworks.rawKSI library
Content: substrates found on protein microarrays (PhosphoNetworks)

Substrates (10):
BMX, CDC25A, CSRP3, MYRF, NEUROD1, NFATC4, PPP2R5D, RNPS1, RXRB, SOX10
